positive regulation of calcium ion-dependent exocytosis
Rattus norvegicus, Gene Ontology annotations

Any process that activates or increases the frequency, rate or extent of calcium ion-dependent exocytosis.

Identifier: GO:0045956
Synonyms: up regulation of calcium ion-dependent exocytosis; up-regulation of calcium ion-dependent exocytosis; upregulation of calcium ion-dependent exocytosis
Parent terms: is a regulation of calcium ion-dependent exocytosis; is a positive regulation of regulated secretory pathway
Regulates: positively regulates calcium-ion regulated exocytosis
Child terms with annotated genes: positive regulation of calcium ion-dependent exocytosis of neurotransmitter (3); positive regulation of dense core granule exocytosis (1); positive regulation of acrosomal vesicle exocytosis (2)
Aspect: biological process
Evidence codes: IBA biological aspect of ancestor; IDA direct assay; IMP mutant phenotype; ISO sequence orthology; ISS sequence or structural similarity

Genes annotated directly (13):
- Arf1 (ARF GTPase 1): involved in, IDA PMID:10657240
- Cacna1g (calcium voltage-gated channel subunit alpha1 G): involved in, IMP PMID:17172292; IBA
- Cdk5 (cyclin-dependent kinase 5): acts upstream of or within, ISO
- Cdk5r2 (cyclin-dependent kinase 5 regulatory subunit 2): acts upstream of or within, ISO
- Doc2b (double C2 domain beta): involved in, IDA PMID:18596155; IBA
- Kcnb1 (potassium voltage-gated channel subfamily B member 1): involved in, IDA PMID:17301173; IDA PMID:18167541; IDA PMID:20484665
- Scamp5 (secretory carrier membrane protein 5): involved in, ISS; ISO
- Stx1a (syntaxin 1A): involved in, IDA PMID:17301173; IDA PMID:18167541; IDA PMID:20484665
- Stxbp1 (syntaxin binding protein 1): acts upstream of or within, ISO
- Syt1 (synaptotagmin 1): involved in, IDA PMID:21551071
- Syt10 (synaptotagmin 10): involved in, ISS; ISO
- Syt7 (synaptotagmin 7): involved in, IDA PMID:21551071
- Syt9 (synaptotagmin 9): involved in, IDA PMID:21551071

Genes annotated directly: involved in, IBA (5):
- Cacna1h (calcium voltage-gated channel subunit alpha1 H)
- Cacna1i (calcium voltage-gated channel subunit alpha1 I)
- Doc2a (double C2 domain alpha)
- Rph3a (rabphilin 3A)
- Rph3al (rabphilin 3A-like (without C2 domains))

Further genes annotated to more specific terms (5):
- Zp3 (zona pellucida glycoprotein 3)
- Cacna1b (calcium voltage-gated channel subunit alpha1 B)
- Ppp3ca (protein phosphatase 3 catalytic subunit alpha)
- Syt4 (synaptotagmin 4)
- Hyal3 (hyaluronidase 3)
